Therapeutic Target Database, successful target

Drugs by highest clinical status
Approved: Disulfiram (inhibitor)
Discontinued in Phase 2: NPS 1776 (modulator)
Investigative: NSC-527035 (inhibitor); Aloe-emodin (inhibitor); S-methyl 4-methyl-4-morpholinopent-2-ynethioate (inhibitor)

Function: Catalyzes the oxidation of medium and long chain aliphatic aldehydes to fatty acids. Active on a variety of saturated and unsaturated aliphatic aldehydes between 6 and 24 carbons in length. Responsible for conversion of the sphingosine 1-phosphate (S1P) degradation product hexadecenal to hexadecenoic acid.
EC number: EC 1.2.1.3
Class: Aldehyde/oxo donor oxidoreductase
Synonyms: Microsomal aldehyde dehydrogenase; Aldehyde dehydrogenase family 3 member A2; Aldehyde dehydrogenase 10; ALDH10
Gene: ALDH3A2
Target: Fatty aldehyde dehydrogenase (ALDH3A2)
